Organism: Rattus norvegicus
Source: miEAA, miRBase Seed family mature

microRNAs (1):
rno-miR-871-3p

microRNA set: GACUGGC
